microRNA set: regulation of proteolysis
Species: Mus musculus
Database: miEAA, miRPathDB GO Biological process mature

microRNAs (8):
- mmu-miR-682
- mmu-miR-1905
- mmu-miR-1948-3p
- mmu-miR-34b-3p
- mmu-miR-654-5p
- mmu-miR-125b-2-3p
- mmu-miR-1936
- mmu-miR-1960
